# box C/D methylation guide snoRNP complex binding

Organism: Gallus gallus
Source: Gene Ontology annotations
Aspect: molecular function
Evidence codes: IBA biological aspect of ancestor

Binding to a box C/D methylation guide snoRNP complex.

Genes annotated directly (1):
- NOPCHAP1 (NOP protein chaperone 1): enables, IBA

Identifier: GO:0062064
Parent terms: is a snoRNP binding
